Compound: tamoxifen
Species: Homo sapiens
Database: DSigDB
Evidence: approved drug, ChEMBL activity

Targets (15):
- ESR1 (estrogen receptor 1)
- CYP2C9 (cytochrome P450 family 2 subfamily C member 9)
- IDH1 (isocitrate dehydrogenase (NADP(+)) 1): Potency 16360.1 nM
- CYP1A2 (cytochrome P450 family 1 subfamily A member 2)
- CBX1 (chromobox 1): Potency 35481.3 nM
- PLD2 (phospholipase D2)
- GMNN (geminin DNA replication inhibitor): Potency 1299.5 nM
- PLD1 (phospholipase D1)
- KDM4A (lysine demethylase 4A): Potency 44668.4 nM
- ESR2 (estrogen receptor 2)
- TP53 (tumor protein p53): Potency 31622.8 nM
- CYP3A4 (cytochrome P450 family 3 subfamily A member 4)
- BAZ2B (bromodomain adjacent to zinc finger domain 2B): Potency 35481.3 nM
- EHMT2 (euchromatic histone lysine methyltransferase 2): Potency 10000.0 nM; Potency 18887.6 nM; Potency 12589.3 nM
- ATXN2 (ataxin 2): Potency 22387.2 nM; Potency 39810.7 nM
